Phenotype: cortical cataract
Species: Mus musculus
Database: Mouse Genome Informatics, Mammalian Phenotype annotations of single-gene genotypes
Description: a lens opacity, frequently punctate, affecting the lens cortex in which spokes or wedges progressively extend from the outside of the lens towards the center
Identifier: MP:0010255
Synonyms: cortical cataracts; cortical opacity; peripheral cataracts
Parent terms: is a cataract
Child terms with annotated genes: anterior cortical cataract (2); posterior cortical cataract (1)

Genes whose perturbation gives this phenotype (7):
- Epha2 (Eph receptor A2): Epha2<Gt(KST085)Byg>/Epha2<Gt(KST085)Byg> PMID:19649315
- Sparc (secreted acidic cysteine rich glycoprotein): Sparc<tm1Hwe>/Sparc<tm1Hwe> PMID:9856777
- Crygc (crystallin, gamma C): Crygc<Lop20>/Crygc<+>; Crygc<Lop20>/Crygc<Lop20>
- Vps13b (vacuolar protein sorting 13B): Vps13b<tm1.2Ics>/Vps13b<tm1.2Ics> PMID:32915983
- Ggta1 (glycoprotein galactosyltransferase alpha 1, 3): Ggta1<tm1Ajfda>/Ggta1<tm1Ajfda> PMID:8560551
- Lctl (lactase-like): Lctl<tm1.1Gwis>/Lctl<tm1.1Gwis> PMID:29425878
- Foxe3 (forkhead box E3): Foxe3<rct>/Foxe3<rct> PMID:22002806

Further genes annotated to more specific terms (2):
- Bmp4 (bone morphogenetic protein 4)
- Crybb2 (crystallin, beta B2)
